Organism: Homo sapiens
Source: Harmonizome dataset GO Biological Process Annotations
Set type: biological process
Association: gene-biological process associations from curated gene annotations
Measurement: association by literature curation

Genes (9):
- PYGO1 (pygopus family PHD finger 1)
- TMF1 (TATA element modulatory factor 1)
- NECTIN2 (nectin cell adhesion molecule 2)
- TBPL1 (TATA-box binding protein like 1)
- AGFG1 (ArfGAP with FG repeats 1)
- HMGB2 (high mobility group box 2)
- PYGO2 (pygopus family PHD finger 2)
- GOPC (golgi associated PDZ and coiled-coil motif containing)
- TNP1 (transition protein 1)

Gene list: spermatid nucleus differentiation
The specialization of the spermatid nucleus during the development of a spermatid into a mature male gamete competent for fertilization. (Gene Ontology, GO_0007289)
Link: http://amigo.geneontology.org/amigo/term/GO:0007289
